re-entry into mitotic cell cycle
Danio rerio, ZFIN single-gene phenotypes, by affected structure or process

The resumption of the mitotic cell division cycle by cells that were in a quiescent or other non-dividing state.

Identifier: GO:0000320
Parent terms: is a cell cycle process
Aspect: biological process

Genes whose perturbation gives this phenotype (1):
- scrt2 (scratch family zinc finger 2): (increased occurrence) WT + MO2-scrt2 ZDB-PUB-130408-9; (increased occurrence) knu3Tg + MO2-scrt2 ZDB-PUB-130408-9; (increased occurrence) in1Tg; knu3Tg + MO2-scrt2 ZDB-PUB-130408-9
